Organism: Homo sapiens
Source: Enrichr library Rare Diseases AutoRIF ARCHS4 Predictions
Set type: genes associated with a disease
Resource: https://amp.pharm.mssm.edu/geneshot/

Genes (200):
ACSL1, ADA2, ADAM8, ADCY7, ADGRE2, ADORA2A, AMPD3, AOAH, AP5B1, APOBR, AQP9, ARAP1, ARHGAP30, ARHGAP31, ARHGAP4, ARHGAP45, ARHGEF2, ARRB2, BCL3, C1QC, C3AR1, C5AR1, CCR1, CCR5, CCRL2,
CD14, CD163, CD4, CD68, CD84, CEBPB, CHST11, CHST15, CLEC4E, CREG1, CSF1R, CSF2RB, CSK, CTSB, CTSS, CTSZ, CXCL3, CYBA, CYBB, CYTH1, CYTH4, DHX58, DOCK2, EFHD2, EHBP1L1,
EHD1, ELF4, ELL, EMILIN2, FCER1G, FCGR2B, FCGRT, FERMT3, FGR, FMNL1, GBP2, GM2A, GMIP, GNAI2, GPR84, GPSM3, GRAMD1A, GRK2, GRN, HCK, HCLS1, HK3, HLA-A, HLA-B, HLA-E,
ICAM1, IFI30, IFNGR2, IGF2R, IL10RA, IL17RA, IL1RN, IL4R, IL6R, IRF5, ITGAM, ITGAX, KLF13, LAMP1, LAPTM5, LCP1, LCP2, LGALS9, LILRA6, LILRB1, LILRB2, LILRB3, LILRB4, LITAF, LRRC25,
LYN, MAN2B1, MAPKAPK2, METRNL, MGAT1, MMP19, MMP9, MOB3C, MPEG1, MX2, MYO1G, MYO9B, N4BP1, NADK, NCF1, NCF1B, NCF2, NCKAP1L, NFKB1, NFKB2, NFKBIE, NINJ1, NOD2, NPL, OGFR,
OGFRL1, OSCAR, PFKFB3, PIK3AP1, PIK3R5, PILRA, PIM3, PLAUR, PLCB2, PLEKHM2, PLEKHO1, PLEKHO2, PPM1M, PPP1R18, PRKCD, PSAP, PTAFR, PTPN6, PTPRJ, RAB7B, RAPGEF1, RASSF5, RELB, RELT, RHOG,
RIN3, RNF19B, RPS6KA1, SBNO2, SH3BP1, SIGLEC1, SIGLEC9, SIRPA, SLC15A3, SLC2A6, SLC43A2, SMAP2, SOD2, SPHK1, SPI1, SQOR, STAB1, STAT6, STK40, STX11, STXBP2, TAP1, TBC1D2B, TBXAS1, TCIRG1,
TEP1, TGFB1, THEMIS2, TICAM1, TLN1, TLR2, TLR8, TMEM127, TNFAIP2, TNFRSF14, TNFRSF1B, TNIP1, TOM1, TRAF1, TRIM25, TYMP, TYROBP, UNC93B1, USP12, VASP, VAV1, WAS, WIPF1, ZC3H12A, ZNF710

Gene set: Cherubism
